Disease: immunodeficiency 85
Species: Xenopus laevis
Database: Alliance of Genome Resources disease annotations
Description: A primary immunodeficiency disease characterized by onset of atopic eczema and recurrent respiratory infections in the first decade of life that has material basis in heterozygous mutation in the TOM1 gene on chromosome 22q12.
Identifier: DOID:0061055
Synonyms: IMD85; immunodeficiency 85 and autoimmunity
Parent terms: is a autosomal dominant disease; is a autoimmune disease; is a primary immunodeficiency disease
Evidence codes: IEA electronic annotation

Associated genes (2):
- tom1.S (target of myb1 membrane trafficking protein S homeolog): implicated via orthology, IEA based on TOM1 (Hsa)
- tom1.L (target of myb1 membrane trafficking protein L homeolog): implicated via orthology, IEA based on TOM1 (Hsa)
